Organism: Homo sapiens
Source: ChEA3 tissue library, fibroblast
Content: genes co-expressed with the factor in samples of this tissue

Co-expressed genes (300):
CD93, APLN, PECAM1, GIMAP1-GIMAP5, CDH5, PLVAP, PDGFB, VWF, GRAP, ADGRF5, GIMAP6, RAPGEF5, GIMAP8, VWFP1, RBM11, PCDH12, ROBO4, SH2D3C, IGFL1, SOX18, BMX, KIF21B, NRARP, FHL5, TNFRSF4,
ERG, NKAIN1, KDR, ESRP1, VWA1, FGFR2, JPH1, LIN28B, PCDH1, TC2N, CKMT1B, RP5-862P8.2, ZNF204P, CRYGD, CKMT1A, USP44, HOOK1, MAL2, CCDC88C, N4BP3, CRCT1, L1TD1, SORBS1, CRIP3, SINHCAF,
CHD7, DSG1, ZNF423, PALD1, ZIC2, CXADR, FGFBP3, PHF21B, DSC2, VWDE, PROM1, SLC7A3, ANKRD18CP, PHC1, F11R, GABRB3, AFDN, WFDC5, CRIPTO, FLT4, AIF1L, TTC9, JARID2, MYCN, VANGL2,
FAM169A, TCF15, P2RY1, PROKR1, GRID2, DUSP16, SMARCC1, DSG2, MAP7, CBX2, ACVR2B, HTR7, KLHL23, HSD11B2, NASP, SALL2, PI3, PROK2, GPR27, LRRN1, PTPRZ1, CHST4, NLGN4X, CCM2L, TAF4B,
HTR2C, TRIM71, CGNL1, ADD2, EMX1, TRIM24, CXorf65, PLA2G2F, DENND1C, IQGAP2, PREX2, GLDC, NR6A1, RCC2, CDH3, HLA-DPB2, ENTREP1, ANKRD34B, FXYD6, HEYL, SBK1, KDF1, KCNQ2, SYT6, IGF2BP1,
SEPHS1, POU2F1, TERF1, MARCKSL1, SLC29A1, TAFA4, SORL1, SNX10, CCND2, SALL4, SEMA3G, STK26, HCN4, LIN28A, STRBP, VRTN, AC007875.2, LRATD2, EPHX3, NOTCH3, CDH1, CACNA1H, CAMKV, LCK, ALPL,
KLKB1, COL5A3, UGT3A2, C6orf118, CECR2, TMEM125, KDM1A, MEOX1, AASS, WSCD1, CD24, TDRP, CBLC, RAB25, KCNK5, AK4, SLC16A1, GABRP, IGSF21, PLP1, CDK18, CRABP1, GALNT8, VASH2, RIMS4,
UGT3A1, POLR3G, TET1, RYR2, ZFP42, SCG3, LARGE2, COBL, WNK2, RP11-554D14.2, NECTIN1, GRIK5, HMGB3, ESPNP, PRSS50, RAB3C, JADE1, MAPK4, FNBP1L, EPHA1, FZD3, OR5H8, DCAF12L1, OR5BH1P, DGKK,
PSIP1, NOTCH1, SEMA6A, PLA2G3, WNK3, PELI1, TUNAR, NUDT10, CGN, LSM14A, FGD5, OLFM1, SYT2, RNF44, GCNT2, MOB3B, CACNA2D2, CDS1, EPCAM, AP1M2, ASB12, CUX2, PRSS45P, GPC3, PRSS42P,
ZIC5, RBM47, RIMS3, SPINT1, DENND11, FAM163B, BEND4, C13orf42, IGDCC3, RASIP1, HSPA12B, FOXD3, PRSS8, IGSF9B, MARK1, ADGRF5P2, FAR2P2, MEX3A, ADGRV1, TUBB2B, CLDN6, TICRR, CACNG5, ST6GAL1, CNMD,
INPP5F, PLEKHG4B, EPB41, ADRA2B, SEMA4D, JMJD1C, NELL2, FOXO1, ENPEP, DLEU7, WNT3A, PPP1R16B, PAICS, RBPMS2, ZBED10P, RP11-272M24.2, YBX2, MBTD1, RP11-78F17.3, TPSD1, FABP6, PTPRD, ANP32A, UGT8, ARID3B,
AQP4, ZDHHC22, RP11-255H23.2, PPM1E, CALB1, ST6GALNAC3, SYT3, ADGRG5, ST14, HNRNPA1, NLN, KDM6A, LINGO1, LPCAT1, NUP210, UNC13A, ZNF711, NUP205, PTBP3, EIF4EBP2, HMX2, AIF1, CYYR1, EPPIN-WFDC6, FHIP1A

Transcription factor: BCL6B (BCL6B transcription repressor)
